microRNA set: Gm24119
Species: Mus musculus
Database: miEAA, NPInter mature

microRNAs (2):
mmu-miR-1949, mmu-miR-690
